ETV6 (ETS variant transcription factor 6)
Homo sapiens, ChEA3 tissue library, pancreas

Content: genes co-expressed with the factor in samples of this tissue

Co-expressed genes (300):
RP11-392A14.9, RP11-328C8.2, HMGN1P2, KCNJ9, MTCYBP3, RP11-334A14.2, RP11-668G10.2, MTND4P10, KCTD9P5, PHF21A, RP11-88H1.1, AP000860.2, COX6CP13, MTATP6P17, OR10D3, MTND6P32, HIVEP1, NIFKP8, AP004289.2, IDI2, HCG19P, RP5-1073F15.1, DNM1P24, ZNF70P1, AC004893.10,
DNAJC19P1, MTCO2P11, RP11-511H9.3, KB-1907C4.2, MTCO3P17, CTB-95B16.1, NPM1P43, MTCO2P17, PPP3R2, RP11-809N8.6, ASB15, RP11-548H18.2, RFX7, RP11-551G24.2, OR7E87P, RP3-406A7.5, MFSD1P1, DNAJC19P5, RP11-509P12.1, MTND3P17, RP11-710E1.1, HIVEP2, MTND2P2, DNAJC19P6, NIPA2P1,
VN1R17P, LL0XNC01-177E8.2, EP300, CLUHP6, OLA1P1, RP11-82O19.2, MTND4LP16, RP11-382D8.3, MTRNR2L13, NPM1P30, RP11-359H3.4, NUTM2HP, RP11-397P13.7, RP11-512N21.1, AC008074.1, AC012513.4, SNRPCP4, AC062022.1, MTATP6P19, UBE2Q2P8, HIGD1AP9, OR8B3, RP1-298M8.1, RP3-425C14.6, RPL7P35,
RPL31P60, MTND5P26, MTND5P2, RPL36AP33, HNRNPA3P2, RP11-407N17.2, OR5B10P, RP11-950K24.2, RP5-937E21.1, RP11-571F15.2, TAS2R60, AC010731.6, RPS6P23, DNAJC19P4, RP5-901A4.4, TIMM8BP1, EEF1A1P39, RP11-927P21.12, HNRNPA1P76, RP11-159H10.4, OR8A3P, RP11-359I18.1, KLF8P1, RP11-33E15.1, MTND6P18,
OR7A3P, ODF1, BRD7P4, PSMD10P1, MTND5P15, H2AZP4, RP11-399E6.2, PABPC1P3, PFN1P10, XXBAC-B476C20.11, ATXN7, RPS15AP9, RP11-382A20.1, TAC4, AC013467.1, RP11-527L4.9, AMELX, RP5-837J1.1, RP1-102E24.6, AC016772.4, RP11-655M14.4, AC006445.6, BCL9P1, RSL24D1P2, RP11-403E24.1,
SPEN, KRTAP2-5P, RP11-62C3.8, WDR19, RP11-1113C11.2, NPIPB4, ZNF317P1, IQCN, POLR2KP2, ZNF746, PDZK1P1, FTHL18P, CTB-60E11.12, RP11-45J1.1, RP11-164N20.2, RP11-434C1.5, TBC1D3H, MTATP6P24, AC098828.3, RP11-537I16.2, UQCRFS1P3, AP000641.1, RP11-182I10.1, RP11-265D19.6, KRT8P43,
RP11-1072N2.4, DHX9P1, RP5-859I17.3, HPRT1P3, ARL2BPP1, MTND6P11, RP11-17P16.2, TRBV22OR9-2, RP1-181J22.1, EIF4EBP2P3, HMGB1P45, MCCD1P1, OR51B3P, NPM1P8, RP11-811J10.1, IKZF4, MTND4LP22, AC004920.2, KMT2C, CYCSP42, EIF4A1P8, RPL12P20, AC131056.6, MORF4L1P1, RPS2P41,
MESTP2, SPRED3, OR56A4, RP11-667K14.8, TPM3P1, RP11-697E2.10, COX7BP2, HNRNPA1P68, MTCO3P2, MARK3P3, RBBP6, RP11-444E17.6, ZC3H6, DUX4L51, USF3, FNTAP1, PPP1R10P1, RP11-768G7.1, CTC-422A18.1, CTC-422A18.2, RIMKLBP1, RP11-697E2.6, MTND4LP21, KIR2DS5, RP11-332O19.2,
CYCSP27, RP11-775J23.2, CTD-2014N11.2, CHD2, AC005176.3, RP11-382B18.5, UBQLN1P1, NANOGP4, AC092641.2, SMTNL1, PXK, AIG1P1, ACR, AGKP1, RP11-5K16.3, COX6B1P5, RP11-85D18.1, C1QTNF7, JMJD1C, RP11-174N3.4, RP11-136F16.2, TULP2, TRIM33, TGM7, RFKP1,
RP11-138H8.4, MTND1P11, MTND4LP24, MTND4LP3, HMGB3P26, RLIMP1, YBX1P8, RP1-37N7.6, MTCYBP32, MASP2, ZNF292, SETP5, TECTA, TET2, YLPM1, TIGIT, RSL24D1P8, KMT2A, HNRNPA1P15, RP11-286H14.1, REV3L, DENND4A, SUMO2P8, PRDM2, RP3-395C13.1,
AC018638.1, RPS29P13, CFAP99, VN1R84P, FCF1P4, RP11-400K9.2, IL31, CTC-398G3.2, PDC, CCNG2P1, RP11-274B21.1, CTD-2545G14.2, RP11-329J18.4, RP11-434C1.6, TNP2, CTD-3093M3.1, DAO, RP11-369G6.2, KCNJ10, RP11-834C11.7, RP11-6L6.2, OR5B15P, CTD-2228K2.2, SLC24A1, RPL31P20,
MTND4P14, GATAD2B, RP6-29D12.3, AAK1, KANSL1, RPL36AP48, OCLM, GJA10, INO80D, ASH1L, RP1-232L22__A.1, RP11-814E24.1, RP11-427P5.3, EBLN2, RPS15AP25, WFDC12, AC002984.2, RP11-568J23.7, CIR1P2, NPM1P41, SETD2, TAS2R15P, VEZF1, TRPM6, CHIAP3
